# gga-miR-1462-5p

Organism: Gallus gallus
Source: miRDB v6.0
Method: targets predicted by MirTarget, scored from 50 to 100; a score above 80 is most likely real

Predicted targets, score 80 to 90 (84):
SPCS2 PRIM2 UBOX5 RAB14 ST8SIA1 RNF223 PLPP4 CADM3 CYSLTR2 MED1 RBM43 GALC ADRA2C KLHL31 TUSC1 NBEA IDH1 CDK14 STRBP ASCL4 KANSL1L ETS1 CREB5 DGKE GABRG1
GPR26 SLC6A19 KIAA0319L C6orf120 CGGBP1 KCNAB1 MMP16 CCR5 CES1L2 FAM13A ALOX5AP UBR1 MYZAP PTN ENTPD4 XKR4 HAPSTR1 LDB2 PPTC7 RBM27 UTRN CAMK1G NUP153 THEMIS CNGA3
LRRK2 COMMD5 PPP6R3 KLF3 PPP2R5C CHCHD5 CPLX1 FRMPD4 SLC35E3 SLC9A9 ZFX C1orf53 XYLT1 BMF ANTXR1 NEDD1 WNT16 PTPRT CES1L1 LOC107051909 BEND4 FAM149B1 APMAP TRPM7 TMEM70
CRCBL MAPK15 RPS27L CCDC88B GJD2 REPS1 SH2B3 UHRF1 TUBB1

Predicted targets, score 90 to 100 (42):
ACTR3B, AFF1, ALG12, ARNTL, BACE1, BMPR1A, BMPR1B, GRIA2, HDAC9, JAKMIP2, KATNBL1, KCNQ5, LANCL3, LNX1, LYPD1, MAN2A1, MLLT3, NF1, NFASC, NFATC1, NFATC3, NR3C2, NUDT4, PLXNA2, PPM1E,
PRDM16, PRMT3, PRR16, RELN, RGL1, SETX, SFMBT1, SHISA6, SLC16A1, SRPK1, TIAM2, TLR4, VLDLR, WDR81, ZCCHC6, ZNF131, ZNF385B

Transcript models since retired from RefSeq, score 80 or more (90):
- XM_015296788
- XM_425704
- XM_015296785
- XM_015273860
- XM_001234176
- XM_015299470
- XM_015273863
- XM_015285528
- XM_015276152
- XM_417589
- XM_015299376
- XM_015281232
- XM_015293739
- XM_015297802
- XM_015294047
- XM_015287341
- XM_015299045
- XM_015284308
- XM_015281230
- XM_015298908
- XM_015296684
- XM_015289557
- XM_015296726
- XM_015287565
- XM_004943030
- XM_015281965
- XM_015292460
- XM_015290373
- XM_015298905
- XM_015279754
- XM_015292024
- XM_015299047
- XM_004946990
- XM_015296786
- XM_423016
- XM_004942692
- XM_015296783
- XM_419201
- XM_001234035
- XM_015286792
- XM_015280774
- XM_015273871
- XM_015298911
- XM_417344
- XM_418324
- XM_004943816
- XM_004946986
- XM_015285868
- XM_015287560
- XM_004940450
- XM_015299046
- XM_015276101
- XM_015286180
- XM_015296685
- XM_015285529
- XM_015298912
- XM_015281236
- XM_015275131
- XM_015285937
- XM_415453
- XM_015289550
- XM_015287564
- XM_015284077
- XM_015298904
- XM_015276099
- XM_015293738
- XM_015298909
- XM_015277425
- XM_015285530
- XM_015284076
- XM_015296683
- XM_015283498
- XM_015280783
- XM_004946993
- XM_004941098
- XM_015286790
- XM_015286791
- XM_015298907
- XM_015284307
- XM_004936027
- XM_015284075
- XM_015292761
- XM_015299788
- XM_420549
- XM_015284306
- XM_015278117
- XM_015289558
- XM_004943815
- XM_015296784
- XM_015298910
